# establishment of protein localization

Organism: Escherichia coli K-12
Source: Gene Ontology annotations
Aspect: biological process
Evidence codes: IEA electronic annotation

The directed movement of a protein to a specific location.

Genes annotated directly (1):
- tamA (translocation and assembly module subunit TamA): involved in, IEA

Further genes annotated to more specific terms (61):
- hofC (inner membrane protein HofC)
- tatA (twin arginine protein translocation system - TatA protein)
- tolR (Tol-Pal system protein TolR)
- fliP (flagellar biosynthesis protein FliP)
- bamD (outer membrane protein assembly factor BamD)
- tolA (Tol-Pal system protein TolA)
- tatC (twin arginine protein translocation system - TatC protein)
- GspDalpha
- gspF (cryptic type II secretion system protein GspF)
- bamE (outer membrane protein assembly factor BamE)
- tatE (twin arginine protein translocation system - TatE protein)
- ybaV (helix-hairpin-helix 3 family protein)
- lolB (outer membrane lipoprotein LolB)
- tolQ (Tol-Pal system protein TolQ)
- ffh (signal recognition particle protein component)
- tolB (Tol-Pal system periplasmic protein TolB)
- yghF (putative type II secretion system C-type protein YghF)
- yghE (putative type II secretion system L-type protein YghE)
- lolE (lipoprotein release complex - inner membrane subunit)
- gspE (cryptic type II secretion system ATPase GspE)
- lolC (lipoprotein release complex - inner membrane subunit)
- yghD (putative type II secretion system M-type protein YghD)
- bamC (outer membrane protein assembly factor BamC)
- gspJ (cryptic type II secretion system minor pseudopilin GspJ)
- secA (protein translocation ATPase)
- secE (Sec translocon subunit SecE)
- tatB (twin arginine protein translocation system - TatB protein)
- tamB (translocation and assembly module subunit TamB)
- yidD (membrane protein insertion efficiency factor)
- bamA (outer membrane protein assembly factor BamA)
- hofQ (DNA utilization protein HofQ)
- gspH (cryptic type II secretion system minor pseudopilin GspH)
- csgG (curli secretion channel)
- gspI (cryptic type II secretion system minor pseudopilin GspI)
- fliJ (flagellar biosynthesis protein FliJ)
- secY (Sec translocon subunit SecY)
- csgE (curli assembly component CsgE)
- gspC (cryptic type II secretion system protein GspC)
- gspG (cryptic type II secretion system major pseudopilin GspG)
- nfrB (cyclic di-3',5'-guanylate-activated glycosyltransferase)
- fliI (flagellar export ATPase FliI)
- fliR (flagellar biosynthesis protein FliR)
- ftsY (signal recognition particle receptor)
- secB (protein export chaperone SecB)
- bamB (outer membrane protein assembly factor BamB)
- yidC (membrane protein insertase YidC)
- csgF (curli assembly component CsgF)
- gspK (cryptic type II secretion system minor pseudopilin GspK)
- flhA (flagellar biosynthesis protein FlhA)
- tig (trigger factor)
- fliQ (flagellar biosynthesis protein FliQ)
- secD (Sec translocon accessory complex subunit SecD)
- ppdB (prepilin-type N-terminal cleavage/methylation domain-containing protein PpdB)
- yajC (Sec translocon accessory complex subunit YajC)
- fliO (flagellar biosynthesis protein FliO)
- gspL (cryptic type II secretion system protein GspL)
- lolA (outer membrane lipoprotein carrier protein)
- flhB (flagellar biosynthesis protein FlhB)
- secF (Sec translocon accessory complex subunit SecF)
- secG (Sec translocon subunit SecG)
- fliH (flagellar biosynthesis protein FliH)

Identifier: GO:0045184
Synonyms: establishment of protein localisation; protein positioning; protein recruitment
Parent terms: is a establishment of localization
Child terms with annotated genes: protein targeting (10); protein transport (54); establishment of protein localization to extracellular region (32); establishment of protein localization to organelle (5); establishment of protein localization to membrane (13)
